Disease: placental site trophoblastic tumor
Species: Homo sapiens
Database: Rat Genome Database disease ontology annotations
Description: A choriocarcinoma that is characterized by low beta-hCG levels and arises from neoplastic transformation of intermediate trophoblastic cells.
Identifier: DOID:3596
Synonyms: placental-site gestational trophoblastic neoplasm; placental-site trophoblastic tumors; placental site trophoblastic tumour; placental trophoblastic tumor; placental trophoblastic tumors
Parent terms: is a choriocarcinoma
Evidence codes: IEP expression pattern

Genes annotated directly (1):
- GPC3 (glypican 3): IEP PMID:20868507
